Organism: Aspergillus nidulans FGSC A4
Source: Gene Ontology annotations
Aspect: molecular function
Evidence codes: IBA biological aspect of ancestor

Genes annotated directly: enables, IBA (5):
ANIA_01362, ANIA_02961, ANIA_03689, ANIA_06609, ANIA_09320

GO term: ubiquitin conjugating enzyme binding
Binding to a ubiquitin conjugating enzyme, any of the E2 proteins.
Identifier: GO:0031624
Parent terms: is a ubiquitin-like protein conjugating enzyme binding
